mRNA 3'-end processing by stem-loop binding and cleavage
Arabidopsis thaliana, Gene Ontology annotations

Any mRNA 3'-end processing that involves the binding to and cleavage of a stem-loop structure. For example, histone mRNAs contain a highly conserved stem-loop sequence at the 3' end of the mRNA with a 6 base pairs (bp) stem and a 4-nt loop. The mRNA is cleaved between these two elements, after the fourth or fifth nucleotide, which is typically an adenosine.

Identifier: GO:0006398
Parent terms: is a histone mRNA metabolic process; is a mRNA 3'-end processing
Aspect: biological process
Evidence codes: IBA biological aspect of ancestor; IEA electronic annotation

Genes annotated directly (2):
- CPSF100 (cleavage and polyadenylation specificity factor 100): involved in, IEA
- CPSF73-I (cleavage and polyadenylation specificity factor 73-I): involved in, IBA
